Organism: Homo sapiens
Source: Alliance of Genome Resources disease annotations
Evidence codes: IEA electronic annotation

Associated genes (1):
- TP53 (tumor protein p53): implicated via orthology, IEA based on Tp53 (Rno)

Disease: meninges sarcoma
Identifier: DOID:7614
Synonyms: meningeal sarcoma; sarcoma of meninges
Parent terms: is a central nervous system sarcoma; is a meningioma
